Gene list: TMEM59L
Species: Homo sapiens
Database: Enrichr library BioPlex 2017
Set type: proteins that physically interact with the named protein or belong to its complex
Resource: http://bioplex.hms.harvard.edu/

Genes (10):
- ATP1B4 (ATPase Na+/K+ transporting family member beta 4)
- CD1E (CD1e molecule)
- GABRA3 (gamma-aminobutyric acid type A receptor subunit alpha3)
- HTR3A (5-hydroxytryptamine receptor 3A)
- ITM2B (integral membrane protein 2B)
- MCOLN3 (mucolipin TRP cation channel 3)
- MPPE1 (metallophosphoesterase 1)
- MUC1 (mucin 1, cell surface associated)
- PCDHGB4 (protocadherin gamma subfamily B, 4)
- SCGB2A2 (secretoglobin family 2A member 2)
